Organism: Rattus norvegicus
Source: miEAA, miRBase Seed family mature

microRNAs (1):
- rno-miR-708-3p

microRNA set: AACUAGA
